ganglion
Homo sapiens, Harmonizome dataset TISSUES Curated Tissue Protein Expression Evidence Scores

A group of nerve cell bodies located outside the central nervous system. The term is occasionally applied to certain nuclear groups within the brain or spinal cord, such as the basal ganglia. (BRENDA Tissue and Enzyme Source Ontology, BTO_0000497)

Set type: tissue
Association: protein-tissue associations by integrating evidence from manual literature curation
Measurement: association by literature curation

Genes (1045):
AAGAB, AARSD1, ABCA11P, ABCB8, ABCF3, ABCG4, ABHD5, ABLIM2, ACAT2, ACOT1, ACOT4, ACOT7, ACSF2, ACTN4, ACTR3B, ADAR, ADCY2, ADCY3, ADGRA2, ADGRV1, ADPRM, AFDN, AFTPH, AGBL4, AGPAT5,
AIDA, AIF1L, AIFM3, AKAP8L, ALDH1L1, ALDH4A1, ALDH6A1, ALDH7A1, ALX3, AMZ2, ANAPC4, ANGPT2, ANKRD28, ANKRD34A, ANKRD42, ANKS1B, ANO10, ANXA5, ANXA6, AP1S1, APBB1, ARFGAP2, ARHGAP21, ARHGAP36, ARHGDIA,
ARHGEF28, ARHGEF33, ARHGEF7, ARL13B, ARL6IP5, ARL8A, ARMH4, ARNT2, ARPP19, ARPP21, ASIC1, ASIC2, ASMT, ASNSD1, ASPHD2, ATIC, ATOH8, ATOSB, ATP10B, ATP13A2, ATP13A4, ATP5MC3, ATP5MJ, ATP6V1A, ATP6V1B2,
ATP7A, ATP8A2, ATRAID, ATXN10, ATXN7L3, AUH, B3GALT2, BAIAP3, BASP1, BCAS1, BCL7A, BCL7B, BCLAF3, BCORL1, BEGAIN, BEST1, BIRC5, BLMH, BLTP2, BMPR2, BRF2, BRINP3, BRSK2, BTBD10, BTBD7,
BTD, BTN2A2, BUD13, C14orf132, C14orf93, C1orf35, C1QTNF3, C1QTNF5, C6orf62, CA10, CACNA1D, CACNA2D1, CACNB4, CACNG4, CADM2, CADM4, CADPS, CALB1, CALCOCO2, CALD1, CAMKK1, CAMKK2, CAMTA2, CANT1, CAP2,
CAPZA2, CARM1, CASD1, CBLB, CCAR2, CCDC3, CCDC77, CCDC88A, CCN3, CCNK, CCNL2, CCNY, CCSER2, CCT2, CD164, CD99L2, CDC50A, CDIP1, CDK5RAP2, CELF6, CENPBD1P, CENPN, CEP41, CES5A, CFAP52,
CFAP91, CFC1, CFC1B, CFLAR, CHCHD7, CHIC1, CHID1, CHMP3, CHN2, CHP2, CHRFAM7A, CHRNA6, CHRNA7, CHRNB3, CIART, CINP, CKB, CLEC18A, CLIC6, CLK1, CLNS1A, CLU, CNN3, CNNM3, CNTN1,
CNTNAP1, COLEC11, COMMD1, COPB1, COPZ1, COQ6, CORO2B, COX10, CPE, CPEB4, CPLX3, CPT1C, CPTP, CRELD1, CRHR2, CRTC1, CSAD, CSTPP1, CUL9, CWF19L1, CX3CR1, CYB561, CYB5D2, CYCS, CYFIP2,
CYP2G1P, CYP46A1, CYYR1, DAOA, DAPK1, DBNDD1, DCAF11, DCAF4, DCLK2, DCTN6, DDB1, DDOST, DDX17, DDX23, DDX41, DEAF1, DEPDC4, DET1, DGKH, DGLUCY, DHPS, DHRS4, DHRS9, DHX29, DICER1,
DLX6, DMAC2, DMTN, DNAAF1, DNAAF2, DNAAF4, DNAH6, DNAJA1, DNAJA2, DNAJC24, DNALI1, DNER, DNM1L, DOP1A, DPF1, DPYSL5, DRC8, DRD2, DRD5, DTNBP1, DVL1, DXO, DYNLT3, ECEL1, EFCAB11,
EFS, EGLN1, EHD3, EHHADH, EIF2AK1, EIF3F, ELAVL4, ELOVL7, ELP3, ELP5, EMC1, EML2, EMX2, ENO2, ENTPD6, ENTREP2, EPB41L1, EPHA4, EPOR, ETV4, EVI2A, EXOG, EXT2, EXTL2, FAAP20,
FADS1, FAM171B, FAM234A, FAM234B, FARS2, FAT4, FCF1, FDFT1, FDXR, FLI1, FLYWCH1, FMNL2, FN1, FOLH1, FOXJ3, FOXP2, FOXRED1, FRA10AC1, FRAS1, FRMD4A, FRMPD4, FUCA1, FUT8, FXYD6, FYRD1,
FYTTD1, GABRA2, GABRG1, GAL3ST4, GALNT11, GALNT17, GALP, GAP43, GAPT, GARNL3, GBGT1, GDPD2, GEM, GFRA1, GFRA3, GJB1, GK5, GLTP, GM2A, GMFB, GNA14, GNG7, GNPDA2, GOLGA5, GOLT1B,
GON4L, GOT2, GPBP1, GPI, GPR142, GPR155, GPR183, GPR85, GRID1, GSDME, GSKIP, GSS, GSTM5, GTF3C3, GTPBP10, GULP1, GZF1, H2BC18, H3C1, H3C10, H3C11, H3C12, H3C2, H3C3, H3C4,
H3C6, H3C7, H3C8, HACE1, HADHA, HAND2, HAP1, HARS1, HAUS8, HAX1, HDAC10, HDAC5, HDHD2, HEATR5B, HEBP1, HECTD2, HIP1R, HIRIP3, HLA-B, HMBOX1, HMGN4, HNRNPC, HOXA10, HOXD1, HOXD8,
HPCAL4, HPGDS, HS3ST5, HS6ST2, HS6ST3, HSP90AB1, HSPA13, HSPBP1, HTR3A, HTR6, HTT, HYDIN, ICE1, IFIT5, IFNGR1, IFRD1, IFT22, IGLON5, IGSF9, IL34, IMP4, ING2, INSM2, INTS10, INTS3,
IPO4, IPO9, ITGA6, ITIH5, ITM2C, ITPA, IWS1, JAKMIP1, JAZF1, JMJD1C, JMY, KALRN, KAZN, KCNAB2, KCNC2, KCNE4, KCNH6, KCNIP3, KCNMA1, KCNQ2, KCTD1, KCTD13, KCTD18, KDSR, KHSRP,
KIAA0319L, KIF13B, KIF1A, KIF1B, KIF22, KIF6, KITLG, KIZ, KLC4, KLF10, KLF4, KLHL9, KLK7, KNSTRN, KRABD1, L3MBTL2, LAMP5, LANCL3, LAT2, LCP1, LEF1, LGI3, LGMN, LHFPL5, LHFPL6,
LHX6, LINGO1, LMBR1, LMBRD1, LMCD1, LMO3, LOXL1, LPAR6, LPCAT1, LRP2BP, LRR1, LRRC4B, LRRC4C, LRRC7, LRRC70, LRRN1, LRRN3, LRTM2, LSM1, LSM14B, LSR, LYPD6, LZTS2, MAB21L1, MAD1L1,
MAML2, MAMLD1, MAP1LC3A, MAP1S, MAP3K5, MAP7, MAP7D1, MAP9, MAPK10, MAPK9, MAPKAP1, MAPRE2, MARCHF11, MARK3, MAT2B, MBD6, MBP, MC4R, MCAT, MCL1, MDH1, MEF2A, MEIS3, METTL18, METTL24,
MFRP, MFSD8, MGST2, MIB1, MIR3187, MITD1, MKKS, MLANA, MLH1, MON2, MORC2, MOSPD2, MPDZ, MPP1, MPP2, MRAP2, MRFAP1, MRPL10, MRPL11, MRTFB, MSL3, MSX1, MTCH2, MTFMT, MTHFD1,
MTHFR, MTMR7, MTMR9, MTRF1, MTURN, MYBBP1A, MYCT1, MYO16, MYO18A, NACA, NACA3P, NAP1L6P, NAPB, NARS1, NBAS, NCOA7, NCS1, NDEL1, NDNF, NDRG2, NDRG4, NDUFS1, NDUFS3, NECAB2, NEGR1,
NEIL2, NEK4, NELL1, NELL2, NEMP1, NES, NEUROD6, NFASC, NFIB, NFIC, NGLY1, NGRN, NIM1K, NIPA1, NKPD1, NLK, NME1, NME1-NME2, NME2, NME9, NOL9, NOTO, NOVA1, NQO1, NR2E1,
NRCAM, NRG2, NRIP2, NRL, NSD2, NSG2, NT5DC1, NTM, NTRK2, NUBPL, NUDT12, NUDT3, NUP93, NUSAP1, NWD1, NXPE3, NXPH1, NXPH2, NYAP1, OAT, OLA1, OMA1, OPALIN, OPCML, OPRD1,
OTUD5, OTUD6B, OXR1, P2RY13, PABPC5, PACSIN1, PAK4, PAK6, PAPLN, PAQR4, PAQR6, PARD6A, PARD6B, PARD6G, PARP9, PARS2, PCCB, PCDH19, PCDH9, PCK2, PCNX4, PCSK2, PDE4C, PDE4DIP, PDE8B,
PDIA6, PDP1, PDPR, PDYN, PEG3, PELI3, PEX10, PEX5L, PGPEP1, PHACTR1, PHC3, PHF2, PHF24, PHF6, PHIP, PHLPP2, PHOX2B, PHYHIPL, PI4K2A, PI4KAP2, PIAS1, PIEZO2, PIGT, PIP4P1, PISD,
PKD1L2, PKIB, PLCD1, PLCD3, PLD6, PLEKHA5, PLEKHB1, PLEKHH1, PLLP, PLPPR4, PLS3, PMS2, PNKD, PNPLA5, PNPLA8, PODXL2, POGZ, POMT2, PON2, PPFIA2, PPIA, PPIH, PPM1F, PPM1K, PPME1,
PPP1R9B, PPP3CA, PPP4R3A, PPP4R3B, PRAF2, PRAG1, PRCC, PRDM10, PREX1, PRICKLE4, PRKAR1B, PRKCZ, PRMT9, PRORP, PRPF40B, PRUNE2, PSD2, PSMC2, PSMC6, PSMD10, PTER, PTGES3, PTGS1, PTPDC1, PTPN5,
PTPRR, PTRHD1, PUM1, PWWP3B, PYCR3, QTRT1, RAB14, RAB24, RAB27B, RAB2B, RAB4A, RAB5A, RAB6B, RAD17, RAD51B, RAD52, RAD54B, RALB, RALYL, RAMP1, RAMP2, RANBP9, RAP1B, RAP2A, RAP2C,
RAPGEF4, RASGEF1A, RBBP6, RBM25, RBM26, RBM4B, RBP7, RCVRN, REM1, RERG, RFC5, RGL2, RGPD8, RGS14, RGS18, RGS19, RGS3, RGS5, RHOT1, RHPN2, RICTOR, RIMS1, RITA1, RLBP1, RMDN3,
RNF111, RNF13, RNF170, RNF20, RNF207, RNF208, ROM1, RPF1, RPL17, RPN1, RPS6KC1, RPUSD4, RRAGD, RRM2B, RSKR, RSL1D1, RSPO3, RTP5, RUFY2, RUNDC3A, RXRA, S100A1, S1PR1, S1PR3, SAMD9L,
SARAF, SASS6, SCAMP5, SCG2, SCN10A, SCN11A, SCN3B, SCN9A, SCP2, SCRIB, SDHA, SDHC, SEC11A, SEC22B, SEC22C, SEL1L3, SEMA4F, SEPTIN2, SEPTIN3, SEPTIN4, SERINC1, SERPINI1, SESN2, SETD3, SETDB2,
SETX, SFXN2, SGIP1, SGSM3, SH3D19, SHC1, SHISA5, SHISA6, SHOC2, SIAE, SIRPB1, SIRT5, SKIDA1, SLC11A2, SLC12A1, SLC14A1, SLC16A4, SLC17A7, SLC18A2, SLC22A1, SLC22A15, SLC22A17, SLC25A12, SLC25A23, SLC25A29,
SLC26A4, SLC2A3, SLC30A8, SLC35B2, SLC35E3, SLC37A3, SLC3A1, SLC4A10, SLC4A8, SLC60A1, SLC6A12, SLC7A10, SLC9A9, SLCO1C1, SLCO2B1, SLF1, SMARCE1, SMC6, SMIM3, SMN1, SMN2, SMOC1, SMOX, SNAP25, SNN,
SNRPF, SNTG1, SOX14, SPATS2, SPHKAP, SPIDR, SPIN1, SPOCK2, SPOCK3, SPP1, SPRY2, SQSTM1, SRPRA, SRSF2, STARD4, STIM2, STK25, STKLD1, STMN2, STMN4, STOX1, STRIP1, STUM, STXBP6, STYK1,
SUMO1, SUN1, SUSD1, SVOP, SYBU, SYNGAP1, SYP, SYT1, SYT11, SYT3, SYVN1, TACO1, TAF11, TAF13, TAFA1, TAFA2, TAFA5, TARDBP, TAX1BP1, TBC1D2, TDRD5, TDRD7, TENM2, TESPA1, TET2,
TEX10, TFDP2, TFE3, THAP10, THAP11, THEMIS, THOC6, THY1, TIGD6, TIMM44, TLE5, TLK1, TM9SF1, TMED10, TMEFF1, TMEM108, TMEM128, TMEM130, TMEM132C, TMEM132D, TMEM165, TMEM214, TMEM220, TMEM222, TMEM255A,
TMEM273, TMEM41B, TMEM47, TMIE, TMTC3, TMX1, TNFAIP1, TNRC6B, TNS3, TOB1, TOR1A, TP53BP2, TP73, TPK1, TPPP, TRAF1, TRH, TRMT10B, TRPM3, TRPV1, TSC2, TSNAX, TSPAN14, TSPYL2, TTC21B,
TTC8, TUBA8, TUBGCP4, TUSC2, TVP23A, TVP23C, TYW1, TYW1B, UBE2A, UBE2E1, UBE2F, UBE2G1, UBE4B, UBP1, UBQLN2, UBR7, UEVLD, UFL1, UFM1, UNC5B, UPK3B, UQCRC1, UQCRFS1, USP12, USP16,
USP34, USP39, USP43, USP54, UTP11, VAMP2, VASP, VEZT, VMA22, VPS37C, VPS8, VWA8, WDR36, WDR77, WEE1, WFS1, WNT10B, WNT4, WTAP, WWC3, WWTR1, XRCC5, XRN1, YAF2, YIPF1,
YIPF4, YIPF5, YWHAE, ZBTB33, ZC3H12B, ZC3H14, ZC4H2, ZCCHC9, ZDHHC8, ZDHHC9, ZFP82, ZFPL1, ZMIZ2, ZMYND11, ZMYND8, ZNF133, ZNF138, ZNF180, ZNF195, ZNF324B, ZNF329, ZNF34, ZNF343, ZNF354B, ZNF439,
ZNF442, ZNF506, ZNF540, ZNF547, ZNF600, ZNF611, ZNF618, ZNF620, ZNF649, ZNF658, ZNF662, ZNF664, ZNF710, ZNF747, ZNF826P, ZNF839, ZNG1B, ZSCAN1, ZSCAN18, ZUP1
